Set: PC(14:0/20:3(8Z,11Z,14Z))
Species: Homo sapiens
Database: Harmonizome dataset HMDB Metabolites of Enzymes
Link: http://www.hmdb.ca/metabolites/HMDB07882
Set type: metabolite
Association: protein-metabolite associations by manual literature curation
Measurement: association by literature curation

Genes (77):
- PLA2G4E (phospholipase A2 group IVE)
- PLA2G4D (phospholipase A2 group IVD)
- ATP10D (ATPase phospholipid transporting 10D (putative))
- LPCAT1 (lysophosphatidylcholine acyltransferase 1)
- APOA5 (apolipoprotein A5)
- PLD3 (phospholipase D family member 3)
- PLA2G4C (phospholipase A2 group IVC)
- SCGB1A1 (secretoglobin family 1A member 1)
- LYPLA2 (lysophospholipase 2)
- SGMS1 (sphingomyelin synthase 1)
- PLSCR3 (phospholipid scramblase 3)
- PLA2G3 (phospholipase A2 group III)
- ATP11B (ATPase phospholipid transporting 11B (putative))
- PCTP (phosphatidylcholine transfer protein)
- PLCD3 (phospholipase C delta 3)
- PLD2 (phospholipase D2)
- PITPNM1 (phosphatidylinositol transfer protein membrane associated 1)
- ATP8B1 (ATPase phospholipid transporting 8B1)
- ATP11A (ATPase phospholipid transporting 11A)
- PLA2G4A (phospholipase A2 group IVA)
- ATP8A1 (ATPase phospholipid transporting 8A1)
- MOGAT2 (monoacylglycerol O-acyltransferase 2)
- ATP8B4 (ATPase phospholipid transporting 8B4 (putative))
- PLTP (phospholipid transfer protein)
- ATP8B2 (ATPase phospholipid transporting 8B2)
- PLA2G1B (phospholipase A2 group IB)
- PLA2G12A (phospholipase A2 group XIIA)
- PLA2G4F (phospholipase A2 group IVF)
- PLA2G4B (phospholipase A2 group IVB)
- LPCAT3 (lysophosphatidylcholine acyltransferase 3)
- PLD1 (phospholipase D1)
- LCAT (lecithin-cholesterol acyltransferase)
- PLB1 (phospholipase B1)
- PITPNM2 (phosphatidylinositol transfer protein membrane associated 2)
- PITPNM3 (PITPNM family member 3)
- LPCAT2 (lysophosphatidylcholine acyltransferase 2)
- SGMS2 (sphingomyelin synthase 2)
- PLA2G2E (phospholipase A2 group IIE)
- ATP10A (ATPase phospholipid transporting 10A (putative))
- ATP9A (ATPase phospholipid transporting 9A)
- PEBP4 (phosphatidylethanolamine binding protein 4)
- ATP8A2 (ATPase phospholipid transporting 8A2)
- PEMT (phosphatidylethanolamine N-methyltransferase)
- PLA2G10 (phospholipase A2 group X)
- PLD4 (phospholipase D family member 4)
- PEBP1 (phosphatidylethanolamine binding protein 1)
- ATP10B (ATPase phospholipid transporting 10B (putative))
- PLA2G12B (phospholipase A2 group XIIB)
- PLA2G15 (phospholipase A2 group XV)
- PLA2G5 (phospholipase A2 group V)
- PLA2G2C (phospholipase A2 group IIC)
- PLSCR1 (phospholipid scramblase 1)
- CLC (Charcot-Leyden crystal galectin)
- ATP8B3 (ATPase phospholipid transporting 8B3)
- PCYT1A (phosphate cytidylyltransferase 1A, choline)
- PTDSS1 (phosphatidylserine synthase 1)
- PLA2G2D (phospholipase A2 group IID)
- CHPT1 (choline phosphotransferase 1)
- CHKA (choline kinase alpha)
- PLA2G6 (phospholipase A2 group VI)
- ARFGAP1 (ARF GTPase activating protein 1)
- PCYT1B (phosphate cytidylyltransferase 1B, choline)
- PLA2G2F (phospholipase A2 group IIF)
- LYPLA1 (lysophospholipase 1)
- PITPNA (phosphatidylinositol transfer protein alpha)
- PITPNB (phosphatidylinositol transfer protein beta)
- PLSCR2 (phospholipid scramblase 2)
- PLSCR4 (phospholipid scramblase 4)
- BDH1 (3-hydroxybutyrate dehydrogenase 1)
- CEPT1 (choline/ethanolamine phosphotransferase 1)
- PLSCR5 (phospholipid scramblase family member 5)
- PLD6 (phospholipase D family member 6)
- ABCB4 (ATP binding cassette subfamily B member 4)
- PLA2G2A (phospholipase A2 group IIA)
- LRAT (lecithin retinol acyltransferase)
- PNPLA6 (patatin like domain 6, lysophospholipase)
- ATP11C (ATPase phospholipid transporting 11C (ATP11C blood group))
